GO0032691 negative regulation of interleukin 1 beta production
Mus musculus, miEAA, miRWalk GO mature

microRNAs (1):
- mmu-miR-136-5p
